Organism: Schizosaccharomyces pombe
Source: PomBase single-locus phenotype annotations

Genes whose perturbation gives this phenotype (2):
- dak1 (dihydroxyacetone kinase Dak1): dak1delta (deletion, Enzyme assay data) PMID:20396879
- gld1: gld1delta (deletion, Enzyme assay data) PMID:20396879

Phenotype: decreased glycerol dehydrogenase activity
A molecular function phenotype in which the observed rate of glycerol dehydrogenase activity is decreased.
Identifier: FYPO:0000795
Synonyms: reduced glycerol dehydrogenase activity
Parent terms: is a decreased catalytic activity; is a abnormal glycerol dehydrogenase activity
